Lymphedema distichiasis syndrome
Homo sapiens, DisGeNET, all sources

UMLS: C0265345
Class: Disease or Syndrome

Score 0.3 or more (1):
- FOXC2 (forkhead box C2)

Score 0.1 to 0.3 (1):
- FOXC2-AS1 (FOXC2 antisense RNA 1)

Score below 0.1, mostly text-mined (7):
FOXC1 POU5F1 SLC22A3 SOX2 KLF4 POU5F1P3 POU5F1P4
